GO term: B cell proliferation involved in immune response
Species: Bos taurus
Database: Gene Ontology annotations
Description: The expansion of a B cell population by cell division following B cell activation during an immune response.
Identifier: GO:0002322
Parent terms: is a B cell activation involved in immune response; is a B cell proliferation
Aspect: biological process
Evidence codes: IBA biological aspect of ancestor; IDA direct assay; IEA electronic annotation

Genes annotated directly (3):
- CD19 (CD19 molecule): involved in, IEA
- CD180 (CD180 molecule): involved in, IBA
- HMGB1 (high mobility group box 1): involved in, IDA PMID:17417641
